6-phosphofructokinase complex
Danio rerio, Gene Ontology annotations

A protein complex that possesses 6-phosphofructokinase activity; homodimeric, homooctameric, and allosteric homotetrameric forms are known.

Identifier: GO:0005945
Parent terms: is a transferase complex, transferring phosphorus-containing groups; part of cytosol
Aspect: cellular component
Evidence codes: IBA biological aspect of ancestor

Genes annotated directly (1):
- pfklb (phosphofructokinase, liver b): part of, IBA
